GO term: phosphatidylinositol phosphate binding
Species: Saccharomyces cerevisiae S288C
Database: Gene Ontology annotations
Description: Binding to phosphatidylinositol phosphate.
Identifier: GO:1901981
Parent terms: is a phospholipid binding
Child terms with annotated genes: phosphatidylinositol-4,5-bisphosphate binding (21); phosphatidylinositol-5-phosphate binding (10); phosphatidylinositol-3-phosphate binding (36); phosphatidylinositol-4-phosphate binding (20); phosphatidylinositol-3,5-bisphosphate binding (14)
Aspect: molecular function
Evidence codes: IBA biological aspect of ancestor; IDA direct assay

Genes annotated directly (2):
- CAJ1 (Caj1p): enables, IDA PMID:39289920
- SLA2 (Sla2p): enables, IBA

Further genes annotated to more specific terms (72):
- ARC1 (Arc1p)
- ATG18 (phosphoinositide binding protein ATG18)
- ATG2 (Atg2p)
- ATG20 (Atg20p)
- ATG21 (Atg21p)
- ATG27 (Atg27p)
- AVO1 (Avo1p)
- BEM1 (phosphatidylinositol-3-phosphate-binding protein BEM1)
- BEM3 (GTPase-activating protein BEM3)
- BZZ1 (Bzz1p)
- CCZ1 (Ccz1p)
- CDC10 (septin CDC10)
- CDC11 (septin CDC11)
- CDC12 (septin CDC12)
- CDC3 (septin CDC3)
- CDC33 (translation initiation factor eIF4E)
- DRS2 (aminophospholipid-translocating P4-type ATPase DRS2)
- EGD2 (Egd2p)
- ENT3 (Ent3p)
- ENT5 (Ent5p)
- EXO70 (GTP-Rho binding exocyst subunit EXO70)
- FAB1 (1-phosphatidylinositol-3-phosphate 5-kinase)
- GGA2 (phosphatidylinositol 4-phosphate-binding protein)
- GIC2 (Gic2p)
- HSV2 (phosphatidylinositol-3,5-bisphosphate binding protein HSV2)
- KCC4 (serine/threonine protein kinase)
- KES1 (oxysterol-binding protein KES1)
- MDM1 (Mdm1p)
- MGM1 (dynamin-related GTPase MGM1)
- MON1 (guanine nucleotide exchange factor MON1)
- MSS4 (1-phosphatidylinositol-4-phosphate 5-kinase)
- MVP1 (Mvp1p)
- NUM1 (Num1p)
- NVJ3 (Nvj3p)
- OPY1 (Opy1p)
- OSH6 (oxysterol-binding protein OSH6)
- PEP7 (phosphatidylinositol-3-phosphate binding protein)
- PFY1 (profilin)
- PIB1 (phosphatidylinositol-3-phosphate-binding ubiquitin-protein ligase)
- PIB2 (Pib2p)
- PMP3 (Pmp3p)
- RGD1 (GTPase-activating protein RGD1)
- ROM2 (Rho family guanine nucleotide exchange factor ROM2)
- SEC2 (guanine nucleotide exchange factor SEC2)
- SEC3 (GTP-Rho binding exocyst subunit SEC3)
- SHO1 (osmosensor SHO1)
- SLA1 (cytoskeletal protein-binding protein SLA1)
- SLM1 (phosphatidylinositol 4,5-bisphosphate-binding protein)
- SNR191 (ncRNA)
- SNX3 (Snx3p)
- SNX4 (Snx4p)
- SNX41 (Snx41p)
- SPF1 (ion-transporting P-type ATPase SPF1)
- SPO14 (phospholipase D)
- SPO20 (Spo20p)
- SSO1 (syntaxin)
- STE5 (Ste5p)
- STV1 (H(+)-transporting V0 sector ATPase subunit a)
- TEL1 (DNA-binding protein kinase TEL1)
- TFB1 (TFIIH/NER complex subunit TFB1)
- TUP1 (chromatin-silencing transcriptional regulator TUP1)
- VAM7 (Vam7p)
- VPH1 (H(+)-transporting V0 sector ATPase subunit a)
- VPS17 (retromer subunit VPS17)
- VPS27 (ESCRT-0 subunit protein VPS27)
- VPS36 (ESCRT-II subunit protein VPS36)
- VPS5 (sorting nexin 1)
- VPS501 (sorting nexin family protein)
- VPS74 (Vps74p)
- YAP1801 (Yap1801p)
- YAP1802 (Yap1802p)
- YPT35 (Ypt35p)
